# termination of RNA polymerase II transcription

Organism: Candida albicans SC5314
Source: Gene Ontology annotations
Aspect: biological process
Evidence codes: IBA biological aspect of ancestor; IEA electronic annotation

A transcription termination process that completes the production of a primary RNA polymerase II transcript.

Genes annotated directly (2):
- RPO21 (DNA-directed RNA polymerase II subunit RPB1): acts upstream of or within, IEA | involved in, IBA
- CAALFM_C205910WA (uncharacterized protein): acts upstream of or within, IEA | involved in, IBA

Genes annotated directly: involved in, IBA (4):
SSU72, CAALFM_C601920CA, DCR1, SEN1

Further genes annotated to more specific terms (2):
CAALFM_C112350WA, CAALFM_C402090CA

Identifier: GO:0006369
Synonyms: RNA 3'-end formation by RNA polymerase II; RNA polymerase II transcription termination; transcription termination from Pol II promoter; transcription termination from RNA polymerase II promoter
Parent terms: is a DNA-templated transcription termination; part of transcription by RNA polymerase II
Child terms with annotated genes: termination of RNA polymerase II transcription, exosome-dependent (2)
